GO term: cell proliferation in midbrain
Species: Macaca mulatta
Database: Gene Ontology annotations
Description: The multiplication or reproduction of cells, resulting in the expansion of a cell population in the midbrain.
Identifier: GO:0033278
Synonyms: cell proliferation in mesencephalon
Parent terms: is a neural precursor cell proliferation; part of midbrain development
Aspect: biological process
Evidence codes: IEA electronic annotation

Genes annotated directly (3):
- WNT2 (Wnt family member 2): involved in, IEA
- WNT3A (Wnt family member 3A): involved in, IEA
- WNT1 (Wnt family member 1): involved in, IEA
